Organism: Homo sapiens
Source: Enrichr library HMDB Metabolites
Set type: enzymes and proteins linked to a metabolite
Resource: http://www.hmdb.ca/downloads

Genes (19):
ACAN, BCAN, CD44, HAPLN1, HAPLN2, HAPLN3, HAPLN4, HAS1, HAS2, HAS3, HMMR, LAYN, LYVE1, NCAN, STAB1, STAB2, SUSD5, TNFAIP6, VCAN

Gene set: Hyaluronic acid (HMDB02061)
